Organism: Homo sapiens
Source: CellMarker 2.0
Tissue: Bone marrow
Condition: normal

Marker genes (8):
- CD209 (CD209 molecule): review (PMID 29313948)
- SIRPA (signal regulatory protein alpha): review (PMID 29313948)
- S100A9 (S100 calcium binding protein A9): review (PMID 29313948)
- CD1A (CD1a molecule): review (PMID 29313948)
- S100A8 (S100 calcium binding protein A8): review (PMID 29313948)
- CD1C (CD1c molecule): review (PMID 29313948)
- ITGAX (integrin subunit alpha X): review (PMID 29313948)
- MRC1 (mannose receptor C-type 1): reported as CD206; review (PMID 29313948)

Cell type: Monocyte derived dendritic cell, Bone marrow
Cell Ontology: CL:0001056
Papers: Human dendritic cell subsets: an update. Immunology 2018 (PMID 29313948)
